Organism: Mus musculus
Source: miEAA, miRTarBase mature

microRNAs (3):
- mmu-miR-149-5p
- mmu-miR-19b-3p
- mmu-miR-24-3p

microRNA set: 2510039O18Rik
